# Mosapride

Organism: Homo sapiens
Source: Enrichr library IDG Drug Targets 2022
Set type: protein targets of a drug or compound
Resource: https://drugcentral.org/

Genes (14):
ADRA2B, CYP2C9, SIGMAR1, CYP3A4, ADRA2A, HTR2B, CYP1A2, SLC6A4, HTR3A, HTR3B, KCNH2, CYP2C19, HTR4, HTR2C
